Phenotype: normal mitotic G1 cell size control checkpoint
Species: Schizosaccharomyces pombe
Database: PomBase single-locus phenotype annotations
Description: A cell cycle checkpoint phenotype in which a mitotic cell size control checkpoint is normal (i.e. indistinguishable from wild type). A mitotic cell size control checkpoint normally prevents cell cycle progression from G1 to S phase until the cell reaches a certain size.
Identifier: FYPO:0006905
Synonyms: normal G1 cell size control checkpoint during mitotic cell cycle; normal mitotic G1 cell size control checkpoint activation; normal mitotic G1 cell size control checkpoint during vegetative growth
Parent terms: is a normal mitotic cell size control checkpoint
Child terms with annotated genes: normal mitotic G1 cell size control checkpoint following nitrogen starvation-induced arrest in G1 phase (1); normal mitotic G1 cell size control checkpoint following spore germination (1)

Genes whose perturbation gives this phenotype (1):
- wee1 (protein kinase Wee1): wee1-50 (amino_acid_mutation, Not assayed or wild type, Substance quantification) PMID:872890
